# positive regulation of protein targeting to mitochondrion

Organism: Homo sapiens
Source: miEAA, miRPathDB GO Biological process mature

microRNAs (5):
hsa-miR-101-3p hsa-miR-16-2-3p hsa-miR-195-3p hsa-miR-582-5p hsa-miR-6833-5p
